Compound: Guanylyl Imidodiphosphate
Species: Homo sapiens
Database: Probes & Drugs

Targets (5):
- ADRA2C (adrenoceptor alpha 2C): biochemical pActivity 8.21
- CCK (cholecystokinin): biochemical pActivity 7.91
- DRD2 (dopamine receptor D2): biochemical pActivity 5.69
- DRD3 (dopamine receptor D3): biochemical pActivity 7.47
- DRD4 (dopamine receptor D4): biochemical pActivity 6.75
